NAD-dependent histone H3K18 deacetylase activity (GO:0097372)
Homo sapiens, miEAA, GO Annotations indirect mature

microRNAs (5):
hsa-miR-125a-5p, hsa-miR-125b-5p, hsa-miR-335-5p, hsa-miR-34a-5p, hsa-miR-218-5p
